Organism: Homo sapiens
Source: Harmonizome dataset NURSA Protein Complexes
Set type: protein complex
Association: protein-protein complex associations by identification of protein in complex recovered using IP-MS
Measurement: protein complex by immuno-precipitation followed by mass spectrometry

Genes (301):
ACTB, ACTC1, ACTG1, ACTG2, ACTL6A, AHCTF1, AHNAK, ALYREF, ANLN, ANXA1, ANXA2, API5, ARF4, ATAD5, ATP6V1H, B3GLCT, BLM, BUB3, BYSL, C12orf57, C4B, CCAR1, CCAR2, CCNT1, CCT2,
CCT4, CCT5, CCT7, CEP128, CEP170, CFL1, CHERP, CHTF18, CKAP5, CLASP1, CLASP2, CLP1, CLTC, CNOT1, CNOT9, COPA, COPZ1, CTTN, CTTNBP2NL, DCD, DDB1, DDIT4, DDX17, DDX19A, DDX39A,
DDX3Y, DDX46, DDX5, DDX52, DHX15, DIAPH3, DNM2, DSP, DYNLL1, DYNLL2, EEF1A1, EEF1A2, EEF1G, EFTUD2, EIF4A1, EIF4A2, EIF4A3, ELOA, ELOB, ENO1, EPPK1, EPRS1, ETV2, FASN, FAT1,
FEN1, FGFR1OP2, FHL3, FIP1L1, FIS1, FLG2, FNBP4, FRYL, FUBP1, FUS, GAPDH, GATAD2A, GATAD2B, GCN1, GIGYF2, GPI, GTF2H4, GTF2I, GTF3C1, GTF3C5, H2AC8, H2BC10, H4C16, HCFC1, HDAC1,
HDLBP, HEATR1, HEATR5A, HLTF, HNRNPA0, HNRNPA1, HNRNPA2B1, HNRNPH2, HNRNPK, HNRNPLL, HNRNPR, HNRNPU, HOMER3, HSP90AA1, HSP90AB1, HSP90B1, HSPA1B, HSPA1L, HSPA2, HSPA5, HSPA6, HSPA8, HSPB1, HSPD1, HUWE1,
IQGAP1, KHDRBS1, KIF23, KIF2C, KIFC1, KPNA2, LDHA, LMNA, LMO7, LOC100130283, MAD1L1, MAD2L1, MAGED2, MAPRE1, MATR3, MKI67, MOB4, MSH2, MSH6, MTBP, NDRG1, NIBAN2, NOLC1, NONO, NPM1,
NR3C1, NTPCR, NUDC, NUMA1, NUP153, NUP160, NUP214, ORC6, PARP1, PBRM1, PCBP1, PCBP2, PCF11, PCMT1, PDCD10, PDCD6IP, PDS5A, PEBP1, PGAM1, PGK1, PHF8, PHGDH, PIAS2, POLD2, POLDIP3,
POLR1A, POLR1E, PPIA, PPP2CA, PPP2CB, PPP2R1A, PPP2R1B, PQBP1, PRDX1, PRDX2, PRPF19, PRPF40A, PRPF6, PRPF8, PTBP1, PTP4A1, PUF60, PUM1, PWWP3B, RACGAP1, RAD50, RAN, RAVER1, RBBP5, RBM39,
RFC1, RFC2, RFC3, RFC4, RFC5, RFX5, RIF1, RPL11, RPLP0, RPRD2, RPS27A, RPS4Y2, RRM2, RRP12, RUVBL1, RUVBL2, RXRB, S100P, SCAF8, SEPTIN2, SEPTIN7, SEPTIN9, SET, SF3B1, SF3B2,
SF3B3, SFPQ, SLMAP, SMARCA4, SMARCA5, SMARCC2, SMC1A, SMC2, SMC3, SMC4, SNRNP200, SNRPN, SNX8, SP1, SPAG5, SRP14, STIP1, STK24, STK25, STRIP1, STRIP2, STRN, STRN3, STRN4, SUPT5H,
SYDE1, SYMPK, SYNCRIP, TACC3, TAGLN3, TANC1, TARDBP, TCOF1, TICRR, TKT, TMPO, TOP2A, TOP2B, TPI1, TPM3, TPR, TPX2, TRIM28, TRIP13, TUBA1B, TUBA1C, TUBA3E, TUBB, TUBB2A, TUBB4B,
TUBB6, TUBB7P, U2AF1, U2SURP, UBA1, UBA52, UBAP2L, UBE2K, UBTF, VIM, WAPL, WBP11, WDR82, WIZ, WRNIP1, WTAP, XPO1, XRCC5, XRCC6, XRN1, YWHAB, YWHAE, YWHAG, YWHAQ, ZFC3H1,
ZFR

Set: BL2700 (STK24)
